normal punctate nuclear localization during cellular response to ionizing radiation
Schizosaccharomyces pombe, PomBase single-locus phenotype annotations

A cell phenotype in which a gene product is normally localized to discrete regions in the nucleus (i.e. its localization is indistinguishable from wild type), visible as foci or dots by microscopy, during a cellular response to ionizing radiation.

Identifier: FYPO:0003132
Synonyms: normal punctate nuclear localization during cellular response to ionizing radiation during vegetative growth; normal punctate nuclear localization during cellular response to IR
Parent terms: is a normal protein localization to nucleus during vegetative growth

Genes whose perturbation gives this phenotype (2):
- set9 (histone lysine H4-K20 methyltransferase Set9): set9delta (deletion, microscopy) PMID:24806815
- crb2 (DNA repair protein): crb2-S234A (amino_acid_mutation, Not assayed or wild type, microscopy) PMID:24074952; crb2-2AQ (amino_acid_mutation, Not assayed or wild type, microscopy) PMID:22792081; crb2-1-358 (partial_amino_acid_deletion, Not assayed or wild type, microscopy) PMID:24074952
